# CCL23

Organism: Homo sapiens
Source: Harmonizome dataset Pathway Commons Protein-Protein Interactions
Set type: interacting protein
Association: protein-protein associations from low-throughput or high-throughput protein-protein interaction data
Measurement: association by data aggregation

chemokine (C-C motif) ligand 23. This gene is one of several chemokine genes clustered on the q-arm of chromosome 17. Chemokines form a superfamily of secreted proteins involved in immunoregulatory and inflammatory processes. The superfamily is divided into four subfamilies based on the arrangement of the N-terminal cysteine residues of the mature peptide. This chemokine, a member of the CC subfamily, displays chemotactic activity on resting T lymphocytes and monocytes, lower activity on neutrophils and no activity on activated T lymphocytes. The protein is also a strong suppressor of colony formation by a multipotential hematopoietic progenitor cell line. In addition, the product of this gene is a potent agonist of the chemokine (C-C motif) receptor 1. Alternative splicing results in multiple transcript variants that encode different isoforms. [provided by RefSeq, Jul 2013] (NCBI Entrez Gene Database, 6368)

Genes (1):
- CCR1 (C-C motif chemokine receptor 1)

Link: http://www.ncbi.nlm.nih.gov/gene/6368
